Organism: Homo sapiens
Source: miEAA, miRTarBase mature

microRNAs (7):
hsa-miR-624-5p, hsa-miR-26b-5p, hsa-miR-4645-3p, hsa-miR-433-3p, hsa-miR-548c-3p, hsa-miR-101-3p, hsa-miR-627-3p

microRNA set: GPR135
